Factor: bcd (bicoid)
Species: Drosophila melanogaster
Database: GTRD 18.06
Method: at least one ChIP-seq meta-cluster of the factor in the promoter, -1000 to +100 bp from the transcription start site

Bound genes (2887):
CheA84a, chico, FBgn0259700, Gmppa, CG5715, Mkp, BCL7-like, PIG-N, CG31109, ifc, CG4829, mago, Sirt1, bowl, CG1172, mask, SNF4Agamma, Ndf, CG11360, CG1910, Rok, Drat, Usp47, CG5355, mir-4949,
CG34140, CG7841, CG4294, CG16700, CG17078, Roc2, CYLD, CG1902, Lrrk, CG5194, CG10660, pll, Spn55B, CG2991, byn, CG3902, CG3777, CG13016, CG12848, Edg84A, IscU, RpS5a, Roc1a, tko, ox,
Vinc, lilli, tzn, ca, usp, svr, MESK2, CG17002, Dpit47, ems, hid, Timp, Rubicon, sofe, Dfd, CG7326, Akt, CG7881, pre-lola-G, CG8788, FBgn0030170, loj, CG13671, Mat89Ba, Unc-76,
mir-4974, bon, CG11617, D19A, frtz, CG6415, Lnpk, Nf-YC, Ip259, snoRNA:Psi18S-1347a, mir-2496, Rassf, mir-954, pico, mthl8, CG13896, FBgn0036998, TAF1C-like, senju, Top2, spg, CG7601, RpL14, Pus10, lin-52,
Galphaq, vg, inc, Asap, elav, mRpS6, Nin, phtf, NaPi-III, polo, tutl, FBgn0026370, DAAM, CG1142, lncRNA:CR45448, Cys, Cul1, ttm50, CG34056, mtd, Icmt, Patr-1, mts, CG4679, Fbxl7,
dan, GXIVsPLA2, FBgn0259234, sick, Psf3, CG8379, CG2247, CG12974, Asph, ebd1, SppL, APP-BP1, Enoph, Srp54, CG14903, CG6550, CkIIbeta, CG14915, yin, Dyb, lncRNA:CR44310, CIA30, PGRP-LB, lncRNA:CR43940, CG3638,
Gapdh2, scaRNA:MeU5-C46, CG5098, Nrg, AIMP3, Moca-cyp, EndoGI, Nup50, mRpL17, BI-1, CG13454, tRNA:iMet-CAT-1-5, out, pds5, Tob, CG42394, CG42331, Pgant5, hb, sncRNA:649, nxf4, Slu7, CG42542, Ubr1, Itgbn,
CG42238, Zpr1, RPA1, Ldh, betaggt-I, Pkc98E, Dek, SecS, CG4592, lncRNA:CR44127, FBgn0264816, Acsf2, lncRNA:CR43314, ced-6, snoRNA:Me28S-A2113, lncRNA:CR45258, Rpn8, CG8142, homer, Hel89B, tRNA:Ser-TGA-1-1, CG8929, Rtf1, Bap170, CG1236,
gek, Seipin, CG8441, fln, COX7C, mir-4977, AspRS, Cul5, CG34266, cana, sta, CG3500, lncRNA:CR45668, Klp10A, PIG-Q, mam, Hrd3, Pi3K21B, Saf6, AnxB9, siz, udd, goe, asRNA:CR43460, wb,
alpha-Man-Ib, GstE14, Rpp25, AMPdeam, CG9380, lncRNA:CR43837, CG44774, Jon65Ai, ey, Mettl3, jar, snoRNA:Or-CD11a, Uev1A, Pomp, pxb, EMC2B, snRNA:U6:96Ac, eff, Nak, Prp3, lncRNA:CR44926, dve, snoRNA:Psi28S-1175a, Secp43, asl,
esc, fwe, Jupiter, Arpc1, ncd, HmgZ, Strip, ND-ACP, eas, Mybbp1A, sdk, asRNA:CR44031, lost, CG13921, sisA, CG33474, Trmt6, Rbfox1, yps, Inx3, SP1173, ppk29, CG30380, dlt, su(Hw),
Bdp1, BTBD9, PolD2, Vav, CG6040, CG3529, CG11247, Men-b, rtv, Sf3a1, CG1233, tRNA:Thr-AGT-1-4, Hem, Rab2, mir-4962, CG3651, Fuca, Kal1, CG34214, RpL7A, CG11723, CG13784, snoRNA:Me18S-C1096, RpL22, eRF3,
CG10979, alph, CG7737, CycB, pigs, Src64B, lin, bai, Psi, Rm62, RhoBTB, snoRNA:Me18S-C1831, eIF3k, mRpL24, swa, CG7044, snoRNA:Psi18S-920, Alg3, CG42258, Ptr, CG42518, CG1602, xit, Mpcp2, RpLP1,
CG15514, Arl1, TH1, SsRbeta, CG34132, Sbds, RNF220, mir-286, CG14657, Fkbp39, C15, Patronin, CG42260, dpr2, CG9921, Rho1, CG7988, Dr, Cyp317a1, Clic, heix, CG14435, MED9, Tsen34, beta-PheRS,
Dhc62B, Syx18, Noa36, Dtwd2, Rrp5, FBgn0033356, Dap160, koi, CAP, Droj2, lbk, RpL13, CG3894, Nxf3, CG2685, TAF1B, U2af50, pre-mod(mdg4)-E, lncRNA:CR45221, oc, Mgat4a, asRNA:CR45891, plx, Taf1, jagn,
mrn, alt, tRNA:Ala-AGC-2-8, FBgn0082953, cav, ArfGAP3, Lint-1, bys, lncRNA:CR45610, mars, Fancl, lncRNA:CR44759, FBgn0263755, l(3)neo38, CycG, CG13484, Tsp3A, hh, BobA, lncRNA:roX1, CG31381, Sodh2, Remo, CG6282, mnb,
Rme-8, ssp2, nemy, mei-W68, mRpS7, ebi, Rnp4F, c12.1, sm, Elp3, lncRNA:CR43650, CG33155, CG12099, Opbp, rib, tun, RpS16, gdl, nanos, RpS23, KdelR, Vha100-2, CG18661, CG44000, dpr14,
CG9328, PIG-F, dod, fz3, sob, Mtl, Tsp42Er, RnrS, Elp5, CG8031, CG2246, asRNA:CR44996, Hr39, CG13465, CG42336, IPIP, Ctl1, CG14757, twr, lncRNA:CR44762, CG17778, Spt5, Hexo2, vimar, CR15345,
CG32982, Ziz, CG9498, CG7386, Sox102F, CG14817, Herp, Trl, CG13326, mRpL41, srw, snoRNA:Psi28S-2626, CG42380, SmB, Cdc5, p53, CG15482, CG3436, CG12929, Fur1, CG4619, LysRS, TfIIB, mkg-p, Eaf,
Dys, CSN3, kuk, Fer2LCH, Pino, CG4806, CG2225, IntS2, mIF2, mira, D2hgdh, CG6962, CG13692, CG1371, CG3281, FBgn0050497, D19B, CG15747, Tim17b1, asRNA:CR44989, Nup37, Ent2, ens, nebu, Apc,
dachs, Hpf1, Hsp68, neur, ptc, AdipoR, TRAM, scra, Klp98A, mus312, mys, CG9945, pr, mir-4981, FBgn0265191, Dera, CG42662, alphaCOP, Nepl19, mir-4, Ns1, lncRNA:CR46056, Dlg5, Gtpx, Kpc2,
Ino80, CG7536, JMJD6, dnc, Nrx-IV, Kank, pre-mod(mdg4)-AE, drm, nAChRbeta3, lncRNA:CR45725, RpL9, Arms, px, Ykt6, CG3163, Oatp30B, GLaz, CG13501, Adck1, mRpS21, Ada2b, ind, Miro, CG6788, CG6565,
CG7544, vir, retm, Hmgs, Non1, CD98hc, mir-309, Adss, fog, Pif1, Neu2, gcl, mRpL15, lncRNA:CR44032, RpS21, CG6204, lncRNA:CR44919, l(3)05822, mgl, RpL5, Pex11c, CG15382, CG5805, NKAIN, Doc1,
CG8306, Trap1, Msp300, NFAT, CG31064, Poc1, Sec71, Fkbp14, SERCA, CG8419, mir-iab-8, Drice, Pgi, CG15480, Tsp96F, Ugalt, Gfat2, shi, Uch-L5, CG7139, ac, CG4119, hts, FBgn0001981, Cp190,
CG3909, Scsalpha2, AGO1, CG31626, p24-1, CG13850, fs(2)ltoPP43, gudu, Pex11ab, CG3032, Sbat, fkh, mRpL42, pnr, CBP, Dpp10, CG5823, FAM21, CG33095, lncRNA:CR42657, CG42307, Ehbp1, CG31021, CG43131, CG6428,
RpL28, myo, Mcm7, FBgn0037636, glec, mms4, Atg8a, CG7707, asRNA:CR43809, snoRNA:M, CG10343, eEF2, Pitslre, Bem46, PTPMT1, bol, prd, eIF3d1, CG3009, dnt, ERR, lncRNA:CR46336, mfrn, Tbc1d22, CG8765,
Sou, Snp, lncRNA:bxd, Pex12, SdhC, snoRNA:229, Gug, Membrin, Rad60, cuff, E(spl)m7-HLH, ND-B17, CG13917, CG8176, CG4707, Dora, BORCS7, CG7271, indra, Nadk1a, Eogt, Fak, CG33228, CG10274, RhoGAP19D,
hng2, CdGAPr, Hmbs, CG43163, CG18508, HmgD, lncRNA:CR45217, Atg18a, CG5254, CG3862, Polr2A, Sxl, CHMP2B, Atox1, CG12379, CG45218, Cpsf160, CG7239, P5cr-2, lncRNA:CR45595, ND-18, ClpP, MED27, CG17681, Pde11,
CG10874, Rrp42, Kdm4B, bnl, CG12730, l(1)sc, Fancm, lncRNA:CR44828, Ugt36A1, CG9281, D, trx, qkr58E-2, CG3847, Glyp, CG5478, Mvk, Ppa, Best1, p23, MRP, CG4467, arm, Cortactin, CG7849,
croc, RpS19a, LanB2, SMSr, asf1, Hsc70-4, Dph1, Rack1, Rab1, Svil, CoRest, CG11885, lncRNA:CR44966, cpa, CG31798, RIC-3, RpS26, BtbVII, snoRNA:Me28S-G980, dom, CG12895, aos, Ing3, shn, dpy,
Kat60, lncRNA:CR44895, TwdlN, Hap40, CG32301, CG15548, Tpst, Polr2I, mew, mir-982, Nop60B, run, jvl, Pvf3, Pex14, CG11050, Mgat2, Atf3, CG30091, l(1)10Bb, Creld, btl, eco, NiPp1, Try29F,
CG11456, par-1, pre-mod(mdg4)-AA, kek5, Taf10, Dhdds, Argk1, knon, eEF1alpha1, CG1492, Den1, Su(var)2-HP2, Tsp42El, tRNA:Val-CAC-1-1, CG33307, syd, CG18259, LBR, CkIIalpha-i1, CG30403, CG1504, Klc, CG11882, jing, Elp1,
RpS3A, snRNA:U1:95Cb, Rtnl1, Mnn1, CG7222, exu, PAN3, Rfx, pad, simj, Lmpt, CtsF, CG45064, Ubr3, mbc, Polr3E, Rgl, Nmnat, CG6602, CG32115, SoxN, daed, CG12713, CG11779, lncRNA:CR45650,
CG32022, tRNA:Ala-CGC-1-3, Smg5, CG42763, fus, snoRNA:Me28S-G2173, Spt-I, pzg, Bap55, CG18809, pre-mod(mdg4)-U, Nf-YA, Snx3, Nt5a, gdl-ORF39, bdwf, CG11200, Sumo, Cul4, Hrb27C, stc, Corp, PhKgamma, CG10338, ec,
CheB93a, promL, brm, KrT95D, Lectin-galC1, Fnta, bves, CG5439, FBgn0004364, CG42724, Cad74A, Act5C, l(2)gd1, CARPA, CG14762, CG42353, Psf2, CG13837, Diap2, CG5815, CG10466, CG18549, Incenp, Pits, Exo84,
mRpL22, dpr5, SamDC, SdhAL, me31B, CG6805, CG44838, Rab40, NTPase, CG15435, CG3253, nmo, RpL36, Rtnl2, msn, GILT2, CG15876, FBgn0037010, grh, Usp14, CtIP, sloth2, asRNA:CR45912, zen, ctrip,
pkaap, Pfrx, RpL39, ben, CtsL4, Brd, Alh, CG5674, Fer3, Cap-G, CG4860, lncRNA:CR44718, Paf-AHalpha, CG1677, Cubn2, bel, CG17328, Invadolysin, HERC2, Ack, Rtca, fy, CngA, mRpL35, CtBP,
CG11309, cic, CG7646, CG6693, Pef, RpL29, Rad23, lncRNA:CR45478, Ctr9, CG10000, snoRNA:abba-a, CG14200, ATPsyndelta, hrg, CG2100, lncRNA:CR45900, Pka-C3, Lamtor3, tmod, TfIIS, CG13427, wap, eEF1delta, Dab, CG8654,
CG5989, lncRNA:CR44541, Kebab, uzip, l(2)34Fd, kkv, Gapvd1, fz4, CG12341, TppII, cos, FBgn0036999, CG34033, CG31776, Elba1, CG12112, Lhr, CG13392, FBgn0261014, CG7896, Rhau, Hsp110, Prosap, PIG-O, Top3beta,
dsd, Vha16-1, Fas1, Rab18, CG13001, CG31431, pcm, car, CG1307, lncRNA:CR44593, Kpc1, Shc, RpS6, CG17896, lncRNA:CR45266, RpL37A, rod, CG31174, Gdap2, eIF3f2, CycE, CG15533, CG1662, HUWE1, CG31279,
TM9SF2, lncRNA:CR45618, vig2, ck, mRpS31, CG31957, lncRNA:CR44619, CG2765, Rbp1-like, lncRNA:CR44537, His2Av, Usp2, x16, CaMKII, CG10527, lig, CG15111, Fer1HCH, CG5888, pyr, Clbn, ssh, CG9184, Usp10, CG32452,
CG13631, Taf4, Acf, Obp99b, Diap1, Prx6a, Vps33B, alpha-Man-Ia, CG3085, ATP6AP2, CG32196, CG4565, lov, velo, PSMG1, Lip4, mthl15, CG14434, Ttd14, Dlic, HP1D3csd, lncRNA:CR44504, Gga, CG17726, AnxB10,
CG33783, CG7120, Gdi, CG4293, toc, Glg1, bsd, CG3744, mRpL47, Ptp69D, snoRNA:Me28S-U2134a, CG18128, Fs(2)Ket, POSH, spoon, FBgn0028336, Cad87A, CG10600, RAF2, CG7156, Sfmbt, CG13204, sls, lds, CG10581,
kug, Rpp20, hdm, CG1648, lncRNA:TS20, CG10565, Rpi, Spase22-23, Stt3A, bun, yrt, mir-303, CG7071, Hydr1, sqh, CG7099, snoRNA:Psi28S-3342, CG6051, TyrRS, spo, NimC4, CG10165, Neos, Hrb87F, Syx4,
l(2)gl, CG1943, sc, CG6044, CG1542, CG43850, Pect, app, CG33169, aph-1, Top1, lncRNA:CR45887, CG9175, lncRNA:CR31840, Ada3, z, asRNA:CR45135, Pepck2, eIF4H1, CG31122, gt, Ncoa6, lncRNA:CR44498, CG18659, Ing5,
cag, Pdp, Graf, Ran, qkr58E-1, Mer, eIF6, CG5910, jeb, CG32428, Tak1, dbr, RluA-1, phtm, Asx, Hecw, RpL35, CG5180, Sh3beta, snoRNA:U49:66Db, Mical, CG4766, CG1324, dpp, Ypel,
SREBP, gro, eIF2Bbeta, Mms19, SH3PX1, Mapmodulin, RpL37-1, pan, CG17834, schlank, jbug, tup, CG42361, ago, CG4364, RanGAP, msl-2, mRpL1, fws, hang, Keap1, CG11018, Su(dx), ball, RfC38,
CG10383, Toll-7, CG8079, ReepA, Sptz, hzg, CG33932, CG13713, lncRNA:CR43995, snoRNA:Dek-a, CG4239, yellow-e3, Wdr37, lncRNA:CR45298, CG5757, Slh, stl, CG31637, lncRNA:CR45267, lncRNA:CR46229, smg, TfIIA-S, lncRNA:CR45593, CG43725, Ac78C,
CG8066, Rab39, CG9875, Bin1, Irbp18, Ptpmeg2, CG9084, CG5335, Mur2B, Clc, Ilp4, mthl14, gukh, mav, Prosbeta5, mas, BCAS2, CG16974, Set8, Hrb98DE, regucalcin, Vsx1, CG13712, CenB1A, COX6B,
ATPsynF, wgn, OtopLa, zen2, DhpD, Sema1b, fliI, CG42232, Ttc7, lute, AlaRS, sds22, Taf2, CG10543, NaCP60E, PolA2, Z600, Nab2, TfIIEalpha, lncRNA:CR43617, Afg3l2, CG46311, puml, shg, Elba2,
CG15625, dlg1, Sik3, CG18343, cno, Son, MEP-1, CG14005, tinc, halo, AIMP1, CR43142, spin, His4r, skd, CG17977, CG4080, Hs3st-A, CG4570, Reg-2, Art3, lncRNA:CR43431, Nup98-96, hth, mor,
Sfxn2, ena, CG8414, CG14645, asRNA:CR44019, S6k, psq, Dh31-R, THADA, dib, CG4972, snoRNA:Me28S-G3253, CG31211, CG3437, Reps, slp1, RabGGTa, ACOX1, Dmtn, frj, l(2)k10201, CG2211, pdgy, Nacalpha, tty,
CG3407, Tnpo, eEF1beta, mRpL11, Vps2, CG14411, Or88a, mir-4912, RpS20, Fib, RpS8, FBgn0053199, SF2, snoRNA:Me28S-U2134b, Tmf, cpo, snoRNA:Or-CD8, CG3104, CG42381, Tango11, CG2017, Ciz1, CG10462, Sgt1, scrib,
pre-mod(mdg4)-AB, lncRNA:CR45670, CG33158, CG43702, Naus, Larp7, Blimp-1, CG7394, lncRNA:CR33963, PDZ-GEF, RhoGAP16F, Rpn10, wech, Trf4-1, CG32263, CG13933, PKD, raskol, lncRNA:CR44415, LeuRS-m, CG2924, vari, ninaG, CG9018, mRpS10,
pdm2, Myb, cdi, prage, FBgn0262511, CG7330, CG12316, sqd, CG12849, CDK2AP1, trh, cyr, Tusp, bbx, flw, elm, CkIalpha, lncRNA:CR45991, vih, FBgn0266526, alien, CG3356, Mcm2, CG13086, Hus1-like,
Ak2, fray, eIF2alpha, tRNA:Phe-GAA-1-5, RpL26, CG13894, bin3, CG33465, CG34007, asRNA:CR45270, CG14965, ATPsynbeta, Srp9, ATPsynD, Amun, Paris, asRNA:CR42871, bbg, CG13287, rho, pAbp, RpL4, RnpS1, CG6843, Nup93-1,
alpha-Man-IIb, emc, P5CDh1, Rap2l, FBgn0086031, Fsn, CG1227, Scsalpha1, ND-15, CG18428, CCT5, PIG-M, lncRNA:CR43130, Ufl1, Syx16, tRNA:Phe-GAA-1-4, Frl, shot, CG6465, Axn, kdn, Rpn1, tth, InR, pths,
CG6983, mmy, Jra, bug, lncRNA:CR45915, RpL8, blp, Uhg4, CG10237, kra, Caper, AP-1sigma, Idh3a, CG12581, osa, CCHa1-R, sra, CG10731, CG33995, Galphai, CG14710, CG13653, CG8188, CG4970, CR33222,
enok, FBgn0259979, chn, lncRNA:CR42651, CG15386, Srg3, Atx-1, CG43293, CG4991, Kah, Tgi, amon, lncRNA:iab8, CG32243, Ltn1, CG12643, Naa30A, Mst85C, Csp, fd19B, SNCF, CG1806, CG3626, ko, Meics,
SmE, Vha14-1, CG11597, snoRNA:Me28S-A1322, alc, lncRNA:CR44676, Mtch, PCNA, rump, ph-p, neb, 140up, CG10405, CLIP-190, CG13390, gsb, elgi, Ntf-2, Sps1, CG4611, Dgkepsilon, l(3)psg2, hyd, raw, E23,
T48, Prosbeta1, snoRNA:Or-CD11c, pic, CG11699, CG32486, CG10445, RpL30, RpS10b, CG9643, caup, CG1074, Fkbp59, Dhx15, MED23, SLC5A11, natalisin, lncRNA:CR44931, tRNA:Tyr-GTA-1-3, g, Lrch, lqfR, SMC1, Nhe3, Egfr,
deltaCOP, lncRNA:CR43126, RpS27A, FBgn0265180, CG14767, FBXO11, BNIP3, CG34133, Mitofilin, UQCR-C2, CG30156, beta-Spec, ubl, so, pk, brat, Hsp83, CG3226, Unr, lncRNA:CR44082, CG3776, retn, lncRNA:CR44589, Regnase-1, CG10584,
mRpS24, Rab27, lncRNA:CR43686, RN-tre, kis, iPLA2-VIA, CSN5, Tailor, CG30020, CG16956, insb, asRNA:CR44962, porin, CG2993, lncRNA:CR46003, Arglu1, lark, cindr, lncRNA:CR44463, Spt7, Cisd2, CG30389, CG13630, Mtpalpha, CG2201,
Hrs, Acbp1, Orc4, mrj, Adf1, CG1907, CG2909, RASSF8, hng1, Aduk, mir-2491, stau, cmet, RpL18A, Pus1, RpS27, sp3, Polr2B, sktl, slim, Vha55, BRWD3, Inx2, asRNA:CR44892, RabGGTb,
Dref, jumu, dco, Sara, Sap-r, mir-967, Sk2, CG45086, asRNA:CR45518, emb, asRNA:CR45108, CG10984, CG15696, dos, CG42379, CG5235, VhaAC39-2, Brf, Polr1D, Cyp310a1, Taf10b, Zdhhc8, rush, Ciao1, drongo,
CG43347, Tpt, Nepl7, Rab26, CG31808, amos, CG15601, Mob4, C3G, CG13919, CG33672, CG34348, MTF-1, l(3)04053, spri, DnaJ-1, Appl, CG4593, pnt, snoRNA:SC35-b, CG42360, Rdh1, Cdk12, CG13014, Larp4B,
Nelf-E, Nubp2, PIG-G, Atet, nrv1, mip120, mEFTs, asRNA:CR43957, NetA, jp, Nuf2, CG11593, Kap3, CG9981, tefu, cv-c, Pax, dpn, Tango2, Atat, Uba1, Mrtf, row, RhoGAP93B, lncRNA:CR45916,
lace, snoRNA:Psi28S-2562, kirre, Rab8, NHP2, 14-3-3epsilon, lncRNA:Hsromega, mei-41, mRpL20, asRNA:CR44382, Pex16, AANATL7, SmD1, Rab23, RpL31, mAcon1, okr, mRpL13, lncRNA:CR43626, CAH3, CG34290, Cyp1, CG5611, IntS6, twin,
MFS10, E(z), Nrx-1, Scr, SMC6, Rnb, CG2694, Rpn6, Sf3b6, colt, FBgn0263740, CG3558, Madm, imd, gbb, Nuak, MCU, DnaJ-H, tank, Ube3a, Rtel1, CG10286, ND-MWFE, CG4927, Nup205,
asRNA:CR44093, Cdc7, mRpL53, sky, pyd, mxc, wda, Chrac-16, Dus2, CG1103, ITP, RpL32, dpr20, papi, ci, CG5973, pygo, CG1275, Orc5, CG18476, CG14036, Ndae1, Delta, CG42699, CG1703,
kel, CG6178, slam, Fhos, Karl, ush, Atg2, bnk, pyx, comm2, osp, RpL6, nsl1, stumps, CG10555, drpr, sca, Plod, Usp32, Tim9a, ksh, Mkp3, CG30289, CG16815, nudE,
Tsp26A, Lon, snRNP-U1-C, CG15536, Gpat4, nod, CG31223, RasGAP1, RpS7, GstE13, snoRNA:Me28S-G3255a, Tmtc3, CG2691, CG16896, ND-PDSW, Gyf, PHDP, lncRNA:CR46113, Herc4, RapGAP1, asRNA:CR44866, Sulf1, Acsl, snoRNA:Or-aca2, cact,
RFeSP, Golgin97, CycA, Txl, Nmda1, Dg, CG11403, MRG15, CG7430, CG4586, cnc, CG33635, COX8, pasi2, sll, Asator, Naa20A, CG14074, woc, CG8034, Ifrd1, RhoGEF3, Not1, Dsp1, asRNA:CR45481,
mir-9380, pre-mod(mdg4)-X, Dll, Rif1, snoRNA:Or-CD11b, asRNA:CR45928, milt, gb, Ice1, PolI, Kdm3, rho-7, Tctp, asRNA:CR44982, lncRNA:CR43287, lncRNA:CR44760, mib1, CG42327, CG13217, Bug22, eIF3b, Uck, CG12301, IleRS, fs(1)h,
CG8249, CG44623, nord, Npc1a, yki, kuz, Ccdc114, r2d2, Lac, CG9630, Stip1, modSP, asRNA:CR44169, Tsp42Eq, twz, sala, Hph, CG15118, NANS, blot, Agpat4, sstn, Isha, Unc-115a, Lapsyn,
Sans, beag, sqz, Mi-2, ave, CG12942, RpL23, zld, arx, CG17233, lola, dop, Actn, CG7369, snoRNA:Psi28S-2648, Tlk, MagR, Boot, Ns2, lncRNA:CR42862, bdg, mir-9385, CG42851, Brms1, Btk,
CG4497, MED15, CG2186, His3.3A, sli, Zyx, nrv2, Sec23, snu, Nf-YB, snoRNA:Psi18S-1275, dlp, CG12698, lncRNA:CR42794, put, CG3348, snoRNA:Me28S-A774a, bard, rictor, CG7627, geko, CG15443, smid, Agpat3, Rsbp15,
MFS18, asRNA:CR45908, CG17271, clu, CG12075, Nca, MAPk-Ak2, Chchd2, CG14968, nullo, MYPT-75D, ry, Iswi, CG1354, CG5986, Tasp1, lncRNA:CR44723, Bicra, Mkk4, Mob2, Reg-5, ND-20, Treh, Slmap, CG4914,
Tsp39D, Usp15-31, lncRNA:CR31044, Pis, Su(var)2-10, CG12402, CG7966, wac, crp, hppy, Fam92, mir-9374, sei, cm, lncRNA:CR44539, Reph, atl, ND-B8, ewg, CG6833, Pde6, Pof, rdgC, RpL41, spas,
Pten, l(3)76BDm, htk, UBL3, mei-38, tsg, DUBAI, pre-mod(mdg4)-AD, fal, tRNA:Arg-ACG-1-10, SLIRP2, Hacl, Mtap, Chd1, CG6707, CycD, CG7600, ICA69, tRNA:iMet-CAT-1-4, CG13101, AnxB11, c12.2, e(y)3, Nemp, CG2116,
nej, Atg13, RpS15Aa, pre-mod(mdg4)-N, term, Doc2, CG16762, CG10576, HnRNP-K, SNRPG, Oseg2, CG2865, tant, CG14995, Wee1, POLDIP2, CG8320, bbc, CG9626, CG43184, mir-5, gammaTub23C, Slip1, CG11357, tRNA:Ser-TGA-2-1,
CG45065, Rap1, CG7655, eIF4E1, CG7656, Kr, Apc2, galla-1, RpS15, tRNA:Met-CAT-1-2, Pez, E(bx), CG13430, RhoGAP71E, lncRNA:CR42549, CG11089, lncRNA:CR46024, Tudor-SN, Etl1, stck, Dp1, Tsp42Eg, CG3788, Cdc42, CG14505,
CG2059, Crtc, CG15120, Khc-73, ver, pre-mod(mdg4)-W, CG3552, GAPcenA, Reck, Pop4, tok, CG3548, Edg78E, CG43954, bam, CG14937, Ide, CG11409, CG32085, sdt, RhoGEF2, Meltrin, sturkopf, CG14561, CG9616,
Gs2, CG11563, corto, mir-3, crb, Syx6, Asciz, BuGZ, CG33096, lncRNA:CR45321, CG31041, Rox8, RpL10Ab, CG43345, RpL38, asRNA:CR43609, Buffy, PAN2, Abp1, Rel, Doa, CG14795, nuf, cib, Tsp29Fb,
Bre1, prtp, SpdS, Use1, Cyt-b5, zf30C, Csk, CG7943, bark, Alg1, ClC-c, mRF1, ctp, CG12986, snoRNA:Psi28S-3327a, CG13185, mri, SCaMC, par-6, Neb-cGP, CG10376, lncRNA:CR46257, tsr, Tina-1, mRpS30,
Muted, lncRNA:CR44842, mrt, CG3698, heph, CG14322, anox, CG10026, CG30411, Mad, eEF5, CG1635, N, Sec61alpha, Sox21b, CG34224, CG4496, RpS14a, asRNA:CR11538, Nup44A, Slik, CG5149, Gbeta76C, CG9171, bib,
pre-mod(mdg4)-Y, puc, Spt6, CREG, Dhpr, TTLL5, fs(1)N, CG5114, lectin-22C, UQCR-Q, lobo, CG44286, trbd, asRNA:CR46005, CG14408, nvy, PIG-K, Ugt316A1, cype, CG3358, FBgn0265434, Miga, M6, RpL23A, CG6927,
CG10809, CG17660, ATPsynC, CG12054, morgue, magu, CG1416, CG18132, Grip84, fzr, C1GalTA, U2af38, lbe, MME1, CG7692, Ca-alpha1T, dmt, CG10479, alpha-Spec, Setd3, CG30338, snoRNA:U49:66Da, beat-IIIc, CG10467, tRNA:iMet-CAT-1-3,
CG1607, asRNA:CR45804, CG2258, mRpS11, asRNA:CR45305, ScpX, CG9752, lncRNA:CR32660, Lk6, CG10098, stan, CG13531, Dhc36C, RpS29, lncRNA:CR44519, ACXD, lncRNA:CR44719, arr, Fbxl4, SAK, Snx21, rdog, Tom, CG31650, dac,
tub, tkv, RpL35A, CG8814, RecQ5, CG42784, Trp1, LSm7, lncRNA:CR44731, CG4440, Ada, CG32107, Daxx, Gyc76C, CG42268, Usp16-45, pes, Rpn2, RpL27A, MED19, CG12420, CG3588, ftz, Gnf1, CG17646,
lncRNA:CR43716, asRNA:CR44429, nero, TfAP-2, Xpd, CG9522, NC2alpha, PRAS40, eIF1, CG11030, CG2712, RtGEF, Gnpat, Lrp4, Zip99C, sea, eIF3h, Sema2a, Jarid2, CG16813, mrva, CG4049, NK7.1, CG4751, CG11825,
lncRNA:CR44339, PIG-B, CG9344, Plp, Zwilch, SmD3, snoRNA:Me28S-G3081a, dmpd, Stat92E, ash1, lncRNA:CR45693, Ric, kst, Nup154, IFT52, CG18622, His3:CG31613, eve, hry, FucTB, cnn, Socs36E, RpL19, Pdss2, bcd,
pall, Or9a, RhoGAP15B, MFS16, MKP-4, Tbc1d15-17, CG43658, Pdk1, GCC185, 14-3-3zeta, CG2004, Cox17, snoRNA:Psi28S-1232, ocm, Sar1, RpS28b, ihog, Doc3, eIF4EHP, CG42637, Tcs5, Hs2st, Oda, CG9992, Spp,
PRL-1, His3.3B, CG44532, asRNA:CR45895, Gprk2, CG34417, l(2)k09848, Nost, Pc, mRpS17, Fit1, lncRNA:CR46036, ps, Pih1D1, CG31510, VhaPPA1-1, slmo, Nop10, CrebB, pod1, Prp8, abd-A, Rcd4, CG14926, Rala,
lncRNA:CR45400, CG6621, lncRNA:CR44809, Jheh1, Set, Cnep1r2, CG12194, sncRNA:CR43603, step, CG13690, moody, CalpA, CG10602, Snx27, Ufd1, CheB93b, Drsl6, Hsc70-3, mub, Sobp, HPS1, B52, mthl5, Mfe2, Megf8,
tRNA:Trp-CCA-2-4, Mo25, KLHL18, Dp, opa, lncRNA:CR45277, vsg, RpL3, Liprin-alpha, for, sgg, CG9776, Tsp5D, FBgn0260441, GluProRS, Ac13E, Tollo, Mocs2B, odd, kri, Bet3, pre-mod(mdg4)-O, blw, mthl1, CG11777,
Ubc6, jigr1, CG11076, CG5946, fok, CG12935, Pglym78, mdy, NUCB1, mio, FBgn0027885, mRpL4, ktub, RhoGAPp190, vas, CG1360, CG8089, lncRNA:CR46271, Slbp, CG15914, lncRNA:CR44092, Duox, PolA1, CG1774, Piezo,
asRNA:CR44351, HSPC300, CG4502, Dlc90F, CG4042, asRNA:CR45167, dx, CG17597, solo, dunk, scat, eEF1gamma, CG11583, LSm1, snRNA:U1:95Ca, CG30089, CG1785, CG16972, dock, CG30394, larp, CG1316, lncRNA:CR34335, mRpL34, aru,
Drp1, Stt3B, wcy, eIF3a, Ten-a, Non2, DPCoAC, spi, Nepl20, Ptip, p38a, Tango6, wntD, Thor, CG14100, CG33293, Aptx, ss, CG42680, sgll, Calr, sro, Ptx1, CG5056, Gmer,
Atpalpha, snRNA:U5:63BC, mlt, smo, lncRNA:CR45187, dia, RhoU, CG8298, CG4949, Mccc1, f-cup, gish, TTLL12, Caf1-105, CG4702, Sec61beta, CG32100, CG9839, Tbcd, CG31368, CG15160, oaf, Dip-C, CG15771, CG32767,
sff, Moe, CG42371, HtrA2, Sgf29, Pdhb, COX5B, asRNA:CR43425, Tm1, CCT2, unc-5, Chchd3, pre-mod(mdg4)-V, CG9300, lncRNA:CR45911, tRNA:Ala-CGC-1-2, Aldh-III, ova, Cdk1, CG17544, Galphas, CG11710, mal, mRpL55, vnd,
Ras64B, fwd, Dis3, Abd-B, lncRNA:CR45598, r, AP-2alpha, Mhcl, mura, CG33080, RpL18, CG7328, CG4645, agt, snRNP-U1-70K, Cyt-c1L, Hil, CG13096, Hers, RpLP2, CstF50, TTLL4A, CG17490, RpLP0-like, slif,
CSN6, msps, t-cup, CG43736, Skp2, dup, CG13029, Cyfip, CG11523, dikar, CG31125, roq, snoRNA:Psi18S-301, CG12159, lncRNA:CR44440, CG33679, CG11655, kni, Adk2, Nrt, alphaTub84D, CG14014, hyx, mtSSB, Ocho,
RpS4, Usp5, Gp93, Ripalpha, Tnks, Su(Tpl), FBgn0033465, bond, VhaM9.7-b, CG6511, CG8960, pnut, CG13711, CG34231, CG1812, CG5112, CG6966, cerv, Anp, Abl, CG13667, CG33229, hbn, Sin3A, CG2162,
Mef2, Ucp4A, lncRNA:CR13130, Ama, lncRNA:CR44732, alphaSnap, CG31908, slp2, Map205, asRNA:CR45612, pps, Myd88, coro, FBgn0267912, CG5273, DEF8, RpS17, lncRNA:CR44651, MTA1-like, lncRNA:CR44985, CG43394, CG12093, Tis11, S, Aps,
CG14427, cg, CG6770, lncRNA:CR45153, sprt, lncRNA:CR44531, sas, CG33298, snoRNA:Psi18S-1295, ZnT63C, ds, Mal-A5, Mppe, mir-282, Rcd-1, CG15715, Rcc1, CG15814, Polr2H, ato, Kap-alpha3, CG11791, Orc6, eIF3l, Coq7,
conv, Rop, RpS28a, CG7632, ytr, CG2930, Art7, Pak3, l(1)G0320, lncRNA:CR44763, CG33116, CG31145, Pp1alpha-96A, SC35, CG33111, RpS30, SCCRO3, Pep, eIF3c, trsn, Dbx, CG6695, CG13018, TfIIA-L, PNPase,
CG11839, mRpL48, wtrw, B4, Rrp1, ACC, asRNA:CR45366, gpp, CG30015, org-1, Uhg1, Nnf1a, mRpL3, Nsf2, Naxe, CalpB, HPS4, CG16903, CG4338, ro, CG11444, CG15784, RpS9, RpL36A, Irc,
CG33170, Atxn7, Teh1, slgA, CG11714, Ets96B, CG43346, CG34015, boi, CG10674, pbl, CG14130, Sptr, CG17266, Mocs2A, CG10646, lncRNA:CR44222, Rab5, HDAC1, Pex10, l(3)73Ah, Lasp, Gcn5, CG11180, CG4199,
LRP1, ast, asRNA:CR45682, pre-mod(mdg4)-C, tld, insv, wapl, ASPP, Amph, mir-308, beta-Man, RpL7, NAT1, CG7300, asRNA:CR45143, Capr, uif, AMPKalpha, Pal1, Dpm3, Axud1, lncRNA:marge, aurA, CG14805, PlexB,
CG8833, lncRNA:CR43399, lncRNA:CR44366, Apoltp, Ythdf, Edem2, gw, ph-d, Helz, Hsp27, MESR4, CG44001, rdgBbeta, Vps16A, mir-6-1, Rab30, CG45049, atos, mir-9378, apolpp, vap, CG7332, kibra, Mabi, Spn28Db,
tRNA:Arg-ACG-1-9, HINT1, E(spl)m4-BFM, capu, CG13177, CG4297, sloth1, Tango5, dgo, Act42A, Tom7, CG9853, SLIRP1, eIF4G2, CG7694, E2f1, Serinc, lncRNA:CR43887, CG9135, smash, Gp150, ND-ASHI, CG9426, sbb, Ype,
rgr, sim, CG7183, CG1544, Usp1, Taf6, CG8173, wnd, RNASEK, Rab14, Hmt4-20, RpS11, CG9205, snoRNA:Me28S-A774b, Sry-alpha, hpo, CG11151, Sdc, Nup75, salm, RpS14b, Rh5, His4:CG31611, spidey, snoRNA:Or-aca5,
TrpRS, rdgB, DIP2, Syx1A, SkpA, Socs16D, trio, PlexA, La, RpL24, CG7182, CG1440, if, Pi3K92E, Galphao, CG32280, rin, Arl5, sncRNA:641, nwk, Inx7, asRNA:CR43257, Mgstl, CG17294, lncRNA:CR44594,
Vti1a, CkIIalpha-i3, Prosalpha6, Kdm5, ClpX, tou, RpL17, msi, CG11608, fax, mop, drk, GlyRS, wake, Hex-A, su(r), CG5087, Klp31E, Mbs, mRpS16, cu, wuho, chif, Paip2, asRNA:CR44512,
Pp1-87B, CG5828, Sirt4, spen, CG18269, Br140, en, snoRNA:Psi28S-2949, Fem-1, Cpr, alphaTub84B, gce
